Set: MP_ABNORMAL_CUTANEOUS_ELASTIC_FIBER_MORPHOLOGY
Species: Mus musculus
Database: MSigDB 2026.2.Mm, Mammalian Phenotype Ontology
Description: any structural anomaly of the slender connective tissue fiber in the extracellular matrix of skin tissue that is composed of microfibrils and amorphous elastin and is characterized by great elasticity
Exact source: MP:0008418

Members (7):
- Ctsa (cathepsin A)
- Efemp1 (epidermal growth factor-containing fibulin-like extracellular matrix protein 1)
- Efemp2 (epidermal growth factor-containing fibulin-like extracellular matrix protein 2)
- Fbn1 (fibrillin 1)
- Lox (lysyl oxidase)
- Loxl1 (lysyl oxidase-like 1)
- Scd1 (stearoyl-Coenzyme A desaturase 1)
